Organism: Rattus norvegicus
Source: Alliance of Genome Resources disease annotations
Evidence codes: IEA electronic annotation

Associated genes (3):
- Clu (clusterin): marker via orthology, IEA based on CLU (Hsa)
- Il6 (interleukin 6): marker via orthology, IEA based on IL6 (Hsa)
- Tnfaip6 (TNF alpha induced protein 6): marker via orthology, IEA based on TNFAIP6 (Hsa)

Further genes annotated to more specific terms (56):
Ccl12 Crp Muc2 RT1-M10-ps4 Ccr5 H2-m10.6l RT1-CE11 Pdgfrb Il17a RT1-CE14 Ccl11 Lamp2 RT1-CE1 Il1rn RT1-M2 Maml1 Mmp3 RT1-A1 Mmp9 Ifng Muc5ac Ccl5 Icam1 RT1-Bb Muc4
Adam3 Col1a1 Ccl7 Tlr4 Lck Ptafr Irf1 Tnf C3 Pitx2 RT1-CE16 Muc16 Gstp1 Pla2g2a Tlr2 Il10 RT1-Db1 Cfb RT1-Db2 Il13 RT1-A2 Muc1 RT1-CE2 Tlr9 RT1-S3
Plg Mmp2 Tnc RT1-B Fas Il4r

Disease: conjunctival disease
An eye disease affecting the conjunctiva, which is the mucous membrane surrounding the eye and interior of the eyelids.
Identifier: DOID:4251
Synonyms: conjunctival diseases
Parent terms: is a eye disease
Child terms with annotated genes: ocular pterygium-digital keloid dysplasia syndrome (1); ring dermoid of cornea (1); cicatricial pemphigoid (7); pharyngoconjunctival fever (1); conjunctivochalasis (3); conjunctivitis (46); Conjunctival Neoplasms (1)
